Organism: Homo sapiens
Source: Harmonizome dataset TargetScan Predicted Conserved microRNA Targets
Set type: microRNA
Association: target gene-microRNA associations predicted using conserved miRNA seed sequences
Measurement: association by computational motif search

Genes (665):
MOSPD1, UBE2A, ANKH, NTF3, SON, NR3C2, ADGRB3, DBI, NFAT5, CECR2, HECA, WDR47, SETD2, BEND7, LACTB2, ZDHHC20, NOTUM, U2AF2, UQCRB, SDF4, ARHGAP42, MAB21L2, CLIP4, NCOA5, LRRC4B,
POPDC1, LRRTM3, ME1, EPHA3, PRRC1, PPARG, BTG2, OAZ1, CCDC117, RALA, IGSF11, TOLLIP, SRI, NFKB1, MIER1, ACAP2, ARID2, RALGPS1, MAST3, TMEM135, RGPD4, RHOT1, HMGN2, SPTBN1, BCL2L2,
STYX, ATXN2, GPR155, GCC2, SH3BGRL, LEF1, BTC, ACTN4, CELF1, RETREG1, RGPD8, RAB1A, TLK2, CSNK1E, ANKRD10, RPS6KA6, MAPK6, TMF1, TCF12, ACSL6, MYCN, TOR1AIP1, ANAPC1, METAP1, IRS1,
MIDEAS, FOXA1, C8orf34, CCNT2, NRXN1, RESF1, DDIT4, KLF15, NAA15, BTG3, PIAS1, MKRN2, TAF4, GNA13, PREX1, MECP2, KLHL36, LARP4, C6orf89, TCAF1, TUT7, FZD7, FAM114A1, PIGX, ATXN2L,
CBX3, MAML1, CHD9, ANP32B, CNIH1, SPOCK3, RHOBTB1, DLGAP2, UBE4A, FCGR2B, CCNB1, PPP1R27, MMUT, ZNF654, HTR4, MRPS23, LHX2, LRP1B, PIAS3, DIS3, CEP120, TCEAL8, ZBTB11, SEMA3C, TRA2B,
KLF9, SOX5, GRB10, POLR2H, SLC6A14, MKLN1, PITX2, FAM135A, PRPF40A, KHSRP, ZNF608, PARP8, GNPTAB, ARMCX3, LMX1A, CNR1, PRKCI, PXDN, LRIG1, SOX18, TXLNG, BAZ2B, MBNL2, NIPA2, CCNA2,
ILF3, SEC61A2, PAIP2B, SREK1, RRAGD, SPAG9, SMCHD1, FLT1, ABHD2, FAM193B, AHSA2P, ZCCHC10, UGDH, BOD1L1, THSD7A, DMC1, SECISBP2L, NAV3, ATXN7, PPP1R2, LYSMD4, MEIS2, CAV1, PROM1, HMBOX1,
CDH17, ETF1, ADK, TXNDC15, ELL2, CAMSAP2, IVNS1ABP, ADARB1, NEGR1, OSBPL2, TOMM20, HIVEP2, TTC39C, ASXL2, RIMS1, XPNPEP3, SRSF3, S1PR1, FAM133A, REV3L, EP300, TTC13, ZDHHC21, TOP2A, ZNF395,
TRPC1, PIGW, ASCL1, CDC42BPB, U2SURP, FLYWCH2, PTPRG, MAGT1, SAMTOR, RMND5A, HOXB3, SLC30A5, CCP110, ADAMTS17, FLRT3, NEDD4L, MTF1, JAZF1, GABPA, ZCCHC8, CRACD, TCF24, PAPOLG, SH2D1A, IGSF3,
BMI1, SFMBT2, JARID2, ELOA, KRIT1, SESTD1, DOCK2, PPP3R1, DLG5, COMMD3-BMI1, TMED7, SUPT7L, TNKS2, SLC24A3, OSR1, FAM13B, CYP3A4, PROSER1, ARL6IP6, PPP4R4, ZFTA, PLEKHA8, NEFM, ADAMTS9, PGCKA1,
SOX14, KITLG, MAFB, DSTN, LSAMP, PRDM1, FAXC, MATR3, IL7, GPD2, BRD1, HOXB8, YME1L1, ZSWIM6, NUDT21, LRP2, TM9SF3, CEP350, ZNF503, MCC, INTS6, CDS1, FGF5, SIX4, EGR1,
EEA1, TIFAB, SERINC5, INSM1, SERBP1, UBE2D2, NLK, HNRNPDL, GTF2E2, GRIP1, RASSF8, UBQLN2, TFAP2A, ZFYVE26, SLC1A3, BRD3, RGMB, ZCCHC14, MBNL1, USP25, CNTLN, FMNL2, CHD5, RAB2A, PRNP,
CHTOP, PEX11B, LY75, PDCD6, FLVCR2, ARCN1, PLPP5, PPP5C, CACNA2D3, CADM1, RAB11A, TIMM17A, TADA1, VPS26A, SMAD1, RGS7BP, CISD2, HLTF, RAB6B, UBE2K, SMOC2, MAPRE1, GLYATL3, FOXG1, NOL4,
NOVA1, PRKAG2, KCMF1, CLEC4D, IPO11, ZC3H6, MPRIP, WASF2, KCNJ3, HYCC1, RHOBTB3, DIP2B, ARHGEF3, ADAMTS1, CPSF6, CDIN1, PRKAA1, CD81, CCNG2, CELF5, IPMK, SEL1L3, MEX3D, PSMG1, IL11,
N4BP2, CLCA2, RIC1, TMEM255A, RYR3, PEX3, STAT3, PTGFRN, METTL8, BTF3L4, MAML3, DUSP7, CHURC1, BAX, PPHLN1, RFC5, FZD3, DDX5, SP3, AUTS2, SLC7A8, FAT4, TMX3, MATN1, CDK6,
MBLAC2, CEP19, VDR, LRRC56, CSNK1D, ANGEL2, DVL3, CTDSPL2, TNFRSF19, SERTAD4, TNS1, GJC1, NFYB, RHOQ, KAT6A, TAOK3, BCL2L13, RAI14, PRELID3B, OTUD6B, REEP5, ZFPM2, CAB39, ZIC1, ATG13,
SIK1, BRWD1, MBD2, HDAC4, KLHDC10, PCLO, PLCXD3, NDC1, PPM1L, BICRAL, LCP1, MGAT4B, ACSL3, RPGRIP1L, FAM76B, STT3A, GK, CCDC89, OSBPL11, ATAD2, MKX, ZNF200, NOTCH2, GAS7, LRRC8D,
XIAP, FLRT2, IGF2BP3, KCNG3, EPDR1, RAB7A, DIAPH2, CLCN5, NACC2, ZEB2, CELF3, MAP2K4, PHTF2, TNRC6C, GSE1, ANAPC16, CCNY, PDE4D, NUP50, SIPA1L2, MIMS1, CTCFL, PLAT, IRF1, GATAD1,
ZMIZ1, DLG3, SPCS2, MTPN, TMCC3, ZBTB44, PKD2, HEATR1, MTMR6, C6orf120, CD274, FIGN, ETV1, NAP1L1, HOMER1, ZNF148, ALS2, DCUN1D3, KDM5A, STX7, SOX11, ZFR, PPP2R5E, TBC1D12, ENPEP,
OTX2, ZNF322, PPARGC1B, GOLGA3, RFXAP, SELENOT, HNRNPA2B1, YIPF5, PPP2CA, ZFHX3, EIF4H, PTP4A1, DOT1L, CAPN7, KLF3, MYO10, CLCN4, EIF2S2, KPNA4, CRPPA, ANKIB1, PHF21A, ANKRD17, BLOC1S2, RIC8B,
DPH6, SCN1A, HNRNPA3, WIPF1, TFDP2, EXOC5, ACVR2A, GULP1, TENM1, PAXBP1, GNAI3, NHLH2, C2CD2, MTDH, KCNQ5, TGFB2, PTCH1, L3MBTL4, CREBZF, LIMS1, STAG2, C9orf40, KMT2C, TRAK2, SLC31A1,
IKZF1, SCD5, CUX1, G6PC1, PRDM10, DUSP9, ZFAND5, BCLAF3, C4orf46, CD44, ZNF518B, TMTC1, PTCD3, THRAP3, KCNN3, TNKS, TRAM2, IPO5, FRS2, ARHGAP26, SLC7A11, BCL9, ELAVL1, BRWD3, SYNCRIP,
SHISA2, ONECUT2, SCN3A, ALG9, MTCL2, INTS2, FBXO32, MIER3, ZMYND11, ARHGEF6, TNRC6B, TSHZ2, ATP6V0A2, FRMPD4, CHD7, ANKRD22, SETD1B, LPP, DSC3, USP46, PTPRJ, IKZF2, SLC25A30, PHIP, DCUN1D5,
MAST4, MYT1L, CSNK1G1, PARM1, LPIN1, SRCIN1, RAB8B, GOPC, PBX2, TOR1AIP2, RSBN1, SLC23A2, FAM53B, GDNF, DYNC1LI2, MTPAP, ULK2, E2F3, SLC5A3, PHLDA1, MAFG, SYT4, CACUL1, ZBTB34, UBASH3B,
ITIH5, DENND1B, DCTN5, PCGF3, ATXN7L1, IL6ST, ZBTB21, FAM168B, MAP4K4, GPCPD1, SREK1IP1, GATAD2B, ZBTB39, MTMR3, NCOA1, MYO5A, RUNX1T1, FNDC3B, HBEGF, MAF, ZNF831, QKI, MCTP2, MGAT4A, ABCA5,
THRB, ING5, TNPO1, C11orf87, VAPA, NUS1, CCDC50, CPLX2, ACVR2B, RORA, SMAD4, KPNA1, DCP1A, BCL11B, DOCK3, TCF4, IGF1, AP1S3, LIFR, LCOR, PRTG, DNAJC3, STRN, TEAD1, PCNX1,
GLIPR1, CAPRIN1, KLHL3, DDHD1, PURB, SHANK2, ARK2N, USP37, HS2ST1, CCDC71L, PDE5A, C1orf21, MED1, MED12L, NFIA

Gene set: hsa-miR-548y
Link: http://www.targetscan.org/cgi-bin/targetscan/vert_70/targetscan.cgi?mirg=hsa-miR-548y
